enriched for SMAD2/3 signaling (M97)
Homo sapiens, Blood transcription modules (Li and others, 2014)

Genes (10):
- MEF2C (myocyte enhancer factor 2C)
- LAMC1 (laminin subunit gamma 1)
- RGL1 (ral guanine nucleotide dissociation stimulator like 1)
- GATA3 (GATA binding protein 3)
- BIVM (basic, immunoglobulin-like variable motif containing)
- TCL1A (TCL1 family AKT coactivator A)
- P4HA2 (prolyl 4-hydroxylase subunit alpha 2)
- VPREB1 (V-set pre-B cell surrogate light chain 1)
- MME (membrane metalloendopeptidase)
- RUNX2 (RUNX family transcription factor 2)
